# positive regulation of natural killer cell mediated immunity (GO:0002717)

Organism: Homo sapiens
Source: miEAA, GO Annotations indirect mature

microRNAs (23):
- hsa-miR-10a-5p
- hsa-miR-10b-5p
- hsa-miR-122-5p
- hsa-miR-124-3p
- hsa-miR-143-5p
- hsa-miR-218-5p
- hsa-miR-296-3p
- hsa-miR-3135b
- hsa-miR-339-5p
- hsa-miR-3620-3p
- hsa-miR-3652
- hsa-miR-4430
- hsa-miR-4493
- hsa-miR-455-3p
- hsa-miR-500b-3p
- hsa-miR-504-3p
- hsa-miR-5582-5p
- hsa-miR-605-3p
- hsa-miR-6126
- hsa-miR-6770-5p
- hsa-miR-6773-3p
- hsa-miR-6879-3p
- hsa-miR-92a-3p
